Organism: Homo sapiens
Source: Gene Ontology annotations
Aspect: cellular component
Evidence codes: IBA biological aspect of ancestor; IDA direct assay; IEA electronic annotation; NAS non-traceable author statement

Genes annotated directly (7):
- UIMC1 (ubiquitin interaction motif containing 1): part of, IDA PMID:17525340; IDA PMID:17525341; IDA PMID:17525342; IDA PMID:19261746; 5 more
- BRCA1 (BRCA1 DNA repair associated): part of, IDA PMID:17525340; IDA PMID:17525341; IDA PMID:17525342; IDA PMID:19261748; 3 more
- BABAM1 (BRISC and BRCA1 A complex member 1): part of, IDA PMID:19261746; IDA PMID:19261748; IDA PMID:19261749; NAS PMID:20656689; 2 more
- BARD1 (BRCA1 associated RING domain 1): part of, IDA PMID:17525342; IDA PMID:19261748; IDA PMID:19261749; NAS PMID:20656689
- ABRAXAS1 (abraxas 1, BRCA1 A complex subunit): part of, IDA PMID:17525340; IDA PMID:19261746; IDA PMID:19261748; IDA PMID:19261749; 1 more
- BRCC3 (BRCA1/BRCA2-containing complex subunit 3): part of, IDA PMID:17525341; IDA PMID:19202061; IDA PMID:19261746; IDA PMID:19261748; 4 more
- BABAM2 (BRISC and BRCA1 A complex member 2): part of, IDA PMID:17525341; IDA PMID:19261746; IDA PMID:19261748; IDA PMID:19261749; 3 more

GO term: BRCA1-A complex
A protein complex that contains the BRCA1-BARD1 heterodimer, RAP80/UIMC1, BRCC3/BRCC36, BRE/BRCC45, FAM175A/CCDC98/Abraxas and MERIT40/NBA1, and specifically recognizes and binds K63-linked polyubiquitin chains present on histone H2A and H2AX at DNA damage sites.
Identifier: GO:0070531
Parent terms: is a nuclear protein-containing complex
